IGSF1
Homo sapiens, Harmonizome dataset Pathway Commons Protein-Protein Interactions

immunoglobulin superfamily, member 1. This gene encodes a member of the immunoglobulin-like domain-containing superfamily. Proteins in this superfamily contain varying numbers of immunoglobulin-like domains and are thought to participate in the regulation of interactions between cells. Multiple transcript variants encoding different isoforms have been found for this gene.[provided by RefSeq, Jan 2010] (NCBI Entrez Gene Database, 3547)

Link: http://www.ncbi.nlm.nih.gov/gene/3547
Set type: interacting protein
Association: protein-protein associations from low-throughput or high-throughput protein-protein interaction data
Measurement: association by data aggregation

Genes (12):
- ACVR1 (activin A receptor type 1)
- ACVR1B (activin A receptor type 1B)
- ACVR2A (activin A receptor type 2A)
- ACVR2B (activin A receptor type 2B)
- ACVRL1 (activin A receptor like type 1)
- BMPR1A (bone morphogenetic protein receptor type 1A)
- BMPR1B (bone morphogenetic protein receptor type 1B)
- HECTD1 (HECT domain E3 ubiquitin protein ligase 1)
- IGF1 (insulin like growth factor 1)
- INHBA (inhibin subunit beta A)
- INHBB (inhibin subunit beta B)
- RANBP10 (RAN binding protein 10)
